microRNA set: GO0008201 heparin binding
Species: Homo sapiens
Database: miEAA, miRWalk GO mature

microRNAs (131):
- hsa-miR-145-5p
- hsa-miR-21-5p
- hsa-miR-125b-5p
- hsa-let-7a-5p
- hsa-miR-10b-5p
- hsa-miR-7-5p
- hsa-miR-206
- hsa-miR-183-5p
- hsa-let-7d-5p
- hsa-miR-1226-3p
- hsa-miR-500a-5p
- hsa-miR-130a-3p
- hsa-miR-138-5p
- hsa-miR-29a-3p
- hsa-miR-34b-3p
- hsa-miR-181b-5p
- hsa-miR-744-5p
- hsa-miR-1-3p
- hsa-miR-92a-3p
- hsa-miR-1260b
- hsa-miR-215-5p
- hsa-miR-1301-3p
- hsa-miR-532-3p
- hsa-miR-652-3p
- hsa-miR-130b-5p
- hsa-miR-30c-5p
- hsa-miR-126-3p
- hsa-miR-15a-3p
- hsa-miR-149-5p
- hsa-miR-133a-3p
- hsa-miR-30a-5p
- hsa-miR-148b-3p
- hsa-miR-335-5p
- hsa-miR-196a-5p
- hsa-miR-30e-3p
- hsa-miR-877-3p
- hsa-miR-107
- hsa-miR-191-5p
- hsa-miR-3620-3p
- hsa-miR-140-5p
- hsa-miR-133b
- hsa-miR-520h
- hsa-miR-150-5p
- hsa-miR-18a-5p
- hsa-miR-92a-1-5p
- hsa-miR-17-5p
- hsa-miR-26b-5p
- hsa-miR-200c-3p
- hsa-miR-103a-3p
- hsa-miR-186-5p
- hsa-miR-331-3p
- hsa-miR-132-3p
- hsa-miR-194-5p
- hsa-miR-146a-5p
- hsa-miR-372-3p
- hsa-miR-296-3p
- hsa-miR-346
- hsa-miR-221-3p
- hsa-miR-128-3p
- hsa-miR-195-5p
- hsa-miR-423-3p
- hsa-miR-16-5p
- hsa-miR-204-5p
- hsa-miR-124-3p
- hsa-miR-92b-3p
- hsa-miR-125a-5p
- hsa-miR-155-5p
- hsa-miR-383-5p
- hsa-miR-106a-5p
- hsa-miR-34a-5p
- hsa-miR-503-5p
- hsa-miR-328-3p
- hsa-miR-19a-3p
- hsa-miR-199b-5p
- hsa-miR-182-5p
- hsa-miR-197-3p
- hsa-miR-19b-3p
- hsa-miR-330-3p
- hsa-miR-520g-3p
- hsa-miR-193b-3p
- hsa-miR-671-3p
- hsa-miR-200b-3p
- hsa-miR-760
- hsa-miR-874-3p
- hsa-miR-20a-5p
- hsa-miR-147a
- hsa-miR-34b-5p
- hsa-miR-1914-5p
- hsa-miR-181a-5p
- hsa-miR-10a-5p
- hsa-miR-23a-3p
- hsa-miR-378a-3p
- hsa-miR-454-3p
- hsa-miR-101-3p
- hsa-miR-134-5p
- hsa-miR-375-3p
- hsa-miR-615-3p
- hsa-miR-1229-3p
- hsa-miR-504-5p
- hsa-miR-520c-3p
- hsa-miR-484
- hsa-miR-32-5p
- hsa-miR-501-5p
- hsa-miR-15b-3p
- hsa-miR-192-5p
- hsa-miR-20b-5p
- hsa-miR-222-3p
- hsa-miR-302d-3p
- hsa-miR-29c-3p
- hsa-miR-15b-5p
- hsa-miR-9-5p
- hsa-miR-373-3p
- hsa-miR-24-3p
- hsa-miR-424-5p
- hsa-miR-30a-3p
- hsa-miR-409-3p
- hsa-miR-23b-3p
- hsa-let-7b-5p
- hsa-miR-98-5p
- hsa-miR-15a-5p
- hsa-miR-106b-5p
- hsa-miR-19b-1-5p
- hsa-miR-455-3p
- hsa-miR-205-5p
- hsa-miR-26a-5p
- hsa-miR-361-5p
- hsa-miR-100-5p
- hsa-miR-210-3p
- hsa-miR-218-5p
- hsa-miR-29b-3p
- hsa-miR-93-5p
